GO term: action potential propagation
Species: Mus musculus
Database: Gene Ontology annotations
Description: The propagation of an action potential along the plane of an excitable membrane. Action potentials typically propagate once triggered because the depolarization of adjacent membrane regions due to an action potential crosses the firing threshold.
Identifier: GO:0098870
Parent terms: is a action potential
Child terms with annotated genes: neuronal action potential propagation (12)
Aspect: biological process
Evidence codes: IEA electronic annotation; ISO sequence orthology; ISS sequence or structural similarity

Genes annotated directly (1):
- Scn9a (sodium channel, voltage-gated, type IX, alpha): involved in, ISS; IEA; ISO

Further genes annotated to more specific terms (12):
Cntnap1, Scn1a, Clcn1, Atp1a2, Ntrk3, Cacnb4, Pmp22, Cldn19, Nrcam, Fkbp1b, Ntrk2, Scn1b
